CD40 receptor complex
Homo sapiens, Harmonizome dataset GO Cellular Component Annotations 2025

A protein complex that contains at least CD40 (a cell surface receptor of the tumour necrosis factor receptor (TNFR) superfamily), and other signaling molecules. (Gene Ontology, GO_0035631)

Link: http://amigo.geneontology.org/amigo/term/GO:0035631
Set type: cellular component
Association: gene-cellular component associations from curated gene annotations
Measurement: association by literature curation

Genes (11):
BIRC2, CD40, CHUK, DIABLO, HTRA2, IKBKB, RNF31, TANK, TRAF3, TRAF5, TRAF6
